# Sick Sinus Syndrome 2, Autosomal Dominant

Organism: Rattus norvegicus
Source: Rat Genome Database disease ontology annotations
Evidence codes: ISO sequence orthology

Genes annotated directly (1):
- Hcn4 (hyperpolarization activated cyclic nucleotide-gated potassium channel 4): ISO from CTD; ISO from OMIM; ISO from ClinVar PMID:15123648

Identifier: DOID:9003749
Synonyms: atrial fibrillation with bradyarrhythmia; sick sinus syndrome 2; SICK SINUS SYNDROME 2 WITH OR WITHOUT CARDIAC NONCOMPACTION AND/OR ASCENDING AORTA DILATION; Sinus Bradycardia Syndrome, Familial, Autosomal Dominant; Sinus Node Disease, Familial, Autosomal Dominant; SSS2
Parent terms: is a sick sinus syndrome
